# musculoskeletal system disease

Organism: Mus musculus
Source: Alliance of Genome Resources disease annotations
Further genes annotated only to more specific terms: 2874
Evidence codes: IEA electronic annotation

A disease of anatomical entity that occurs in the muscular and/or skeletal system.

Associated genes (20):
- Hoxa13 (homeobox A13): implicated via orthology, IEA based on HOXA13 (Hsa)
- Suz12 (SUZ12 polycomb repressive complex 2 subunit): implicated via orthology, IEA based on SUZ12 (Hsa)
- T (brachyury, T-box transcription factor T): implicated via orthology, IEA based on TBXT (Hsa)
- Apc (APC, WNT signaling pathway regulator): implicated via orthology, IEA based on Apc (Rno)
- Myf6 (myogenic factor 6): implicated via orthology, IEA based on hlh-1 (Cel)
- Irf6 (interferon regulatory factor 6): implicated via orthology, IEA based on IRF6 (Hsa)
- Hs2st1 (heparan sulfate 2-O-sulfotransferase 1): implicated via orthology, IEA based on HS2ST1 (Hsa)
- Trpm3 (transient receptor potential cation channel, subfamily M, member 3): implicated via orthology, IEA based on TRPM3 (Hsa)
- Trp63 (transformation related protein 63): implicated via orthology, IEA based on TP63 (Hsa)
- Bmpr1b (bone morphogenetic protein receptor, type 1B): implicated via orthology, IEA based on BMPR1B (Hsa)
- Por (cytochrome p450 oxidoreductase): implicated via orthology, IEA based on POR (Hsa)
- Pcdhgc4 (protocadherin gamma subfamily C, 4): implicated via orthology, IEA based on PCDHGC4 (Hsa)
- Bmp4 (bone morphogenetic protein 4): marker via orthology, IEA based on Bmp4 (Rno)
- Myod1 (myogenic differentiation 1): implicated via orthology, IEA based on hlh-1 (Cel)
- Myf5 (myogenic factor 5): implicated via orthology, IEA based on hlh-1 (Cel)
- Msx2 (msh homeobox 2): implicated via orthology, IEA based on MSX2 (Hsa)
- Plau (plasminogen activator, urokinase): marker via orthology, IEA based on PLAU (Hsa)
- Wipi2 (WD repeat domain, phosphoinositide interacting 2): implicated via orthology, IEA based on WIPI2 (Hsa)
- Myog (myogenin): implicated via orthology, IEA based on hlh-1 (Cel)
- Col27a1 (collagen, type XXVII, alpha 1): implicated via orthology, IEA based on COL27A1 (Hsa)

Identifier: DOID:17
Synonyms: musculoskeletal disease; musculoskeletal diseases; orthopedic disorder; orthopedic disorders
Parent terms: is a disease of anatomical entity
Child terms with annotated genes: autoimmune disease of musculoskeletal system (573); musculoskeletal system cancer (400); muscular disease (801); bone disease (1503); cartilage disease (257); neuromuscular disease (1057); connective tissue disease (1942); Jaw Diseases (137); Foot Deformities (57); Musculoskeletal Abnormalities (775); Hand Deformities (68)
